Organism: Canis lupus familiaris
Source: Gene Ontology annotations
Aspect: cellular component
Evidence codes: IBA biological aspect of ancestor; IEA electronic annotation

Genes annotated directly (6):
- TRAPPC9 (trafficking protein particle complex subunit 9): part of, IBA
- TRAPPC14 (trafficking protein particle complex subunit 14): part of, IBA; IEA
- TRAPPC10 (trafficking protein particle complex subunit 10): part of, IEA; IBA
- TRAPPC5 (trafficking protein particle complex subunit 5): part of, IEA
- TRAPPC2L (trafficking protein particle complex subunit 2L): part of, IBA
- TRAPPC1 (trafficking protein particle complex subunit 1): part of, IBA

GO term: TRAPPII protein complex
A complex that mediates intra-Golgi traffic, Golgi exit, endosome-to-Golgi traffic, and the trafficking of autophagy proteins from Golgi to the phagophore assembly site. Binds to a component of the COPI coat. In yeast it includes the following subunits: Bet3 (as homodimer), Bet5, Tca17, Trs20, Trs23, Trs31, Trs33, Trs65, Trs120, Trs130. The whole complex is thought to dimerize with itself.
Identifier: GO:1990071
Parent terms: is a TRAPP complex; part of endosome; part of Golgi apparatus
